# definitive hemopoiesis

Organism: Homo sapiens
Source: miEAA, miRPathDB GO Biological process mature

microRNAs (7):
- hsa-miR-27b-3p
- hsa-miR-126-3p
- hsa-miR-27a-3p
- hsa-miR-6748-3p
- hsa-miR-196b-5p
- hsa-miR-223-3p
- hsa-miR-101-3p
